Organism: Mus musculus
Source: singleCellBase
Tissue: Pancreas

Markers, PMID 32251514 (1):
- Siglech (sialic acid binding Ig-like lectin H)

Cell type: Pdc, Pancreas
Papers: Single-cell RNA sequencing of murine islets shows high cellular complexity at all stages of autoimmune diabetes
